Transcription factor: LHX9 (LIM homeobox 9)
Species: Homo sapiens
Database: ChEA3 tissue library, liver
Content: genes co-expressed with the factor in samples of this tissue

Co-expressed genes (300):
CCDC185, RP11-289I10.2, RP11-545A16.3, RP11-768G7.1, RPL23AP94, RPL23AP89, NPM1P17, RP1-136J15.5, RP11-501M7.1, TNFRSF1A, H1-8, CTD-2278B20.1, PTGES3P3, SSR1P2, GS1-388B5.3, SLC35B4, B3GAT3P1, RP11-49I11.3, TRDV2, TPT1P3, RP11-629F19.1, CYP51A1P1, UBE2Q2P10, NUTF2P8, RP11-91K8.2,
AXDND1, CTSLP4, RP11-255B23.1, AC073476.1, CYP51A1P2, DPRXP2, DCLK1, API5P1, RP4-560B9.6, RPS20P5, SEPHS1P6, DNAJB8, RP11-416L21.1, RP11-434H6.2, POM121L4P, GTF2IRD2P1, HNRNPA1P24, LYPLA2P2, RP4-791C19.1, IGSF10, RP11-49I11.2, RP11-395N6.4, GMFBP1, AC073464.4, HS3ST2,
RP11-351I24.3, RP11-84C10.1, NUDT10, PSMD10P3, TMCO5B, SETP14, VPS25P1, RPL10AP5, RPS24P13, RP11-259P15.4, DOK5, AP000857.2, CDK7P1, RP11-708L7.7, RP11-730A19.9, HEG1, RNF7P1, WT1, RP11-91A18.1, PTGIS, RP11-849F2.10, HSPA8P20, AC242988.1, HIF1AP1, YRDCP2,
OSGIN2, SLC25A2, RP11-18B3.3, PRKD1, BRINP2, RPL12P12, RP11-18M17.1, AC016629.7, ADAMTS9, RP11-218F4.2, YRDCP1, RP11-641C17.4, RP11-778J16.2, CBX3P4, ACAD9, RP11-513O17.1, RP11-761B3.1, SPIC, RP11-452G18.1, RSPO1, RP11-115P21.1, AC017078.1, CADM3, GLI3, PTPN2P2,
AP000620.1, RP11-5P22.1, HNRNPCP9, ROPN1B, TMEM100, ST3GAL5, PLSCR2, RPL22P11, PAPLN, ENSAP2, RPL29P33, GPNMB, SLC12A8, RP11-119F19.4, HMGB1P41, MS4A4A, RP11-777F6.3, C1DP5, FAM228A, VSIG4, MAT2A, GSTA9P, ZFPM2, TXLNA, PROP1,
SAMM50P1, RPL36AP21, PMP2, SRPX, RP11-114M1.3, PTTG1P1, POC5, LIPJ, RP4-714D9.4, AKAP3, SMIM35, WNT4, GPR143, TAFA3, GFM1, HSPE1P2, EAPP, RP11-466F5.4, PPIHP1, YARS1, CDCA7L, RP11-479I16.2, RPS27P29, ABC12-47964100C23.1, TOMM20L,
LRRC75A, PTGES3P2, SERBP1P5, EIF3EP1, PIK3R4, RPS12P2, ACTG1, COX5BP6, DTD2, TMIGD3, C7, POGLUT1, CATSPERE, SLC26A5, MAPK6P2, RP11-339A11.3, OR51F2, SULF2, RP11-201O14.2, RP1-81D8.4, RPL36AP41, CTBP2P4, ARHGAP20, AC107081.1, MKNK2,
RUNX1T1, IFI16, AC012065.5, SNRPEP4, PSMA2P1, RP11-195C7.3, TDRD5, ANKRD26P4, RP3-495O10.1, ATG3, PDE1A, C3orf36, TKTL2, PROS2P, OR11I1P, MTATP6P13, GYG1P3, VGLL4, ANKRD34B, RP13-258O15.1, NUS1P1, MRPS15, LRRIQ4, ABHD10, BNC1,
RP11-548K12.3, RAB39A, LGI2, DLEU7, ZNF366, OR5L1, NDN, NDUFAB1P1, KCNA5, HNRNPCP10, PGBD3, RPL21P10, MC4R, GALNT9, CFL2, AK2P2, DPRXP3, C11orf65, ATP6V1G1P7, GDI2P2, RP11-43P8.2, NDUFC2, NCK1, MRPS27, RP11-259F16.3,
ST13P10, CABP4, ARR3, MYO5BP1, LINC00266-2P, RPN1, HSPA1L, SEPTIN14P21, TPT1P13, LRRC74A, TRAV9-2, UBA5, PLAAT5, KCNMB2, BOC, C1orf53, RPL36AP40, RPL21P133, SETP10, KCNIP1, PTP4A2, ASTE1, HNRNPA1P46, COX11P1, TNFRSF8,
AC073415.2, MAP6, RP11-647O20.1, RNF13, HSPE1P11, RP11-548K12.6, GOLGA8Q, KRTAP5-8, NLRP9P1, PDPN, CTBP2P8, USP13, UAP1L1, DISP1, RBM45, SEPTIN7P3, EIF3FP1, USP9YP26, MDGA2, TPT1P2, TBC1D1, SLC16A14P1, DHH, SNRPCP17, RP11-886H22.1,
CTD-2015H6.2, RP11-372E1.7, MRPL3, TLR12P, HSPB2-C11orf52, RP11-104G3.7, RP11-603K19.1, RP11-805L22.1, FBXL3, RP11-21M7.2, SIAH1P1, TATDN2P3, RPL36AP45, CNBP, ITGA8, MTND2P25, PRORP, CASP4, MRAS, HEATR5A, HTRA1, NAP1L4, RP11-740N7.4, INSM2, EIF2S1
